Organism: Homo sapiens
Source: Harmonizome dataset SynGO Synaptic Gene Annotations
Set type: biological term
Association: gene-biological terms associations from curated gene annotations
Measurement: association by literature curation

Genes (28):
NEFL FGF22 YWHAZ FGF7 SEMA7A MDGA2 SDC2 IGSF9 PAK3 C1QL2 VPS35 CLSTN1 AGO2 PAK2 RELN ADGRB3 PAK1 MDGA1 EXOC2 ROCK1 CAMK2B SNX27 NRN1 ROCK2 CNTNAP1
NRG2 DLGAP4 DAB1

Gene list: regulation of synapse maturation
Any process that modulates the extent of synapse maturation, the process that organizes a synapse so that it attains its fully functional state. (Gene Ontology, GO_0090128)
